peptidyl-aspartic acid 3-dioxygenase activity
Sus scrofa, Gene Ontology annotations

Catalysis of the reaction: protein L-aspartate + 2-oxoglutarate + O2 = protein 3-hydroxy-L-aspartate + succinate + CO2.

Identifier: GO:0062101
Synonyms: peptide-aspartate beta-dioxygenase activity
Parent terms: is a 2-oxoglutarate-dependent dioxygenase activity; is a catalytic activity, acting on a protein
Aspect: molecular function
Evidence codes: IBA biological aspect of ancestor; IEA electronic annotation

Genes annotated directly (2):
- ASPH (aspartate beta-hydroxylase): enables, IEA; IBA
- HIF1AN (hypoxia inducible factor 1 subunit alpha inhibitor): enables, IEA
